Organism: Homo sapiens
Source: Harmonizome dataset GeneRIF Biological Term Annotations
Set type: biological term
Association: gene-biological term associations from literature-supported statements describing functions of genes
Measurement: association by literature curation

Genes (12):
ALOX15, HOXB1, SETD2, KDM6B, KDM5C, KDM6A, RARA, KMT2C, PAXIP1, DNMT3A, KMT2D, EZH2

Gene set: utx
